GO term: dipeptide transmembrane transport from lysosomal lumen to cytosol
Species: Sus scrofa
Database: Gene Ontology annotations
Description: The directed movement of dipeptide from the lysosomal lumen across the lysosomal membrane and into the cytosol.
Identifier: GO:0141204
Synonyms: dipeptide export from lysosomal lumen; dipeptide export from lysosome; transmembrane dipeptide transport from lysosomal lumen to cytosol
Parent terms: is a peptide transport; is a transmembrane transport from lysosomal lumen to cytosol
Aspect: biological process
Evidence codes: IEA electronic annotation

Genes annotated directly (1):
- MFSD1 (major facilitator superfamily domain containing 1): involved in, IEA
